EIF2B4
Homo sapiens, miEAA, miRTarBase mature

microRNAs (2):
hsa-miR-30a-5p hsa-miR-196a-5p
